Organism: Xenopus laevis
Source: Gene Ontology annotations
Aspect: biological process
Evidence codes: IC inferred by curator

Genes annotated directly (1):
- rac1.L (Rac family small GTPase 1 L homeolog): involved in, IC PMID:28427856

GO term: Rac protein signal transduction
An intracellular signaling cassette in which a small monomeric GTPase of the Rac subfamily relays a signal.
Identifier: GO:0016601
Synonyms: Rac mediated signal transduction
Parent terms: is a small GTPase-mediated signal transduction
